Compound: GPYRMEHFRWGSPPKD-NH2
Species: Homo sapiens
Database: Probes & Drugs

Targets (4):
- MC3R (melanocortin 3 receptor): cellular pActivity 8.04
- MC4R (melanocortin 4 receptor): biochemical pActivity 9.17; cellular pActivity 8.28
- MC5R (melanocortin 5 receptor): cellular pActivity 7.61
- MC1R (melanocortin 1 receptor): cellular pActivity 9.29
